# spindle assembly

Organism: Saccharomyces cerevisiae S288C
Source: Gene Ontology annotations
Aspect: biological process
Evidence codes: IBA biological aspect of ancestor; IMP mutant phenotype

The aggregation, arrangement and bonding together of a set of components to form the spindle, the array of microtubules and associated molecules that serves to move duplicated chromosomes apart.

Genes annotated directly (2):
- MPS1 (serine/threonine/tyrosine protein kinase MPS1): involved in, IMP PMID:15668173
- SFI1 (Sfi1p): involved in, IMP PMID:17392514

Genes annotated directly: involved in, IBA (4):
SPC97 SPC98 BIM1 TPD3

Further genes annotated to more specific terms (11):
TUB2, KIP1, CIN8, CDC5, CDC28, KAR3, CIK1, KIP3, STU1, NUD1, ASE1

Identifier: GO:0051225
Synonyms: bipolar spindle biosynthesis; bipolar spindle formation; spindle biosynthesis; spindle formation
Parent terms: is a spindle organization; is a membraneless organelle assembly; part of chromosome segregation
Child terms with annotated genes: spindle midzone assembly (3); meiotic spindle assembly (1); mitotic spindle assembly (10)
